# decreased double-stranded DNA binding

Organism: Schizosaccharomyces pombe
Source: PomBase single-locus phenotype annotations

A molecular function phenotype in which occurrence of double-stranded DNA binding by a gene product is decreased, when a gene or the bound DNA sequence is mutated. The affected gene product may be encoded by the mutated gene, or by a different gene.

Genes whose perturbation gives this phenotype (11):
- pcf1 (histone H3-H4 chaperone, CAF assembly factor (CAF-1) complex subunit A Pcf1): pcf1-KER* (amino_acid_mutation, Not assayed or wild type, Electrophoretic mobility shift assay data) PMID:38376141
- nse3 (Smc5-6 complex non-SMC MAGE family subunit Nse3): nse3-R261Q (amino_acid_mutation, Not assayed or wild type, Electrophoretic mobility shift assay data) PMID:26446992; nse3-R254E (amino_acid_mutation, Not assayed or wild type, Electrophoretic mobility shift assay data) PMID:26446992; nse3-R261E (amino_acid_mutation, Not assayed or wild type, Electrophoretic mobility shift assay data) PMID:26446992
- mis4 (adherin Mis4): mis4-C-B (amino_acid_deletion_and_mutation, Not assayed or wild type, gel electrophoresis) PMID:33176147; mis4-C-A (amino_acid_deletion_and_mutation, Not assayed or wild type, gel electrophoresis) PMID:33176147
- brc1 (BRCT domain protein Brc1): brc1delta (deletion, Chromatin immunoprecipitation experiment) PMID:30348841
- nse6 (Smc5-6 complex non-SMC subunit Nse6): nse6delta (deletion, Chromatin immunoprecipitation experiment) PMID:30348841
- loz1 (zf-C2H2 type transcription factor): loz1-C470G (amino_acid_mutation, Not assayed or wild type, Electrophoretic mobility shift assay data) PMID:24831008
- tbf1 (DNA-binding factor Trf1): tbf1-loop (partial_amino_acid_deletion, Not assayed or wild type, Other) PMID:38677290
- pdp1 (PWWP domain protein Pdp1): pdp1-K59D (amino_acid_mutation, Not assayed or wild type, Other) PMID:22150589; pdp1-K104D,R105D (amino_acid_mutation, Not assayed or wild type, Other) PMID:22150589; pdp1-R72D,R73D,K74D (amino_acid_mutation, Not assayed or wild type, Other) PMID:22150589; 1 more
- ctp1 (CtIP family endonuclease): MBP-ctp1 (fusion_or_chimera, Not assayed or wild type, gel electrophoresis) PMID:30626735; ctp1-deltaN60 (partial_amino_acid_deletion, Not assayed or wild type, gel electrophoresis) PMID:30626735; ctp1-L51C (amino_acid_mutation, Not assayed or wild type, gel electrophoresis) PMID:30626735; 2 more
- swi2 (DNA recombination mediator Swi2): swi2-AT12-AA (amino_acid_mutation, Not assayed or wild type, Electrophoretic mobility shift assay data) PMID:36951094; swi2-AT2-A (amino_acid_mutation, Not assayed or wild type, Electrophoretic mobility shift assay data) PMID:36951094; swi2-AT1-A (amino_acid_mutation, Not assayed or wild type, Electrophoretic mobility shift assay data) PMID:36951094
- clr4 (histone lysine H3-K9 methyltransferase (Suv39) Clr4): clr4-IDR-Mut3 (amino_acid_mutation, Not assayed or wild type, Electrophoretic mobility shift assay data) PMID:40923761; clr4-IDR-Mut2 (amino_acid_mutation, Not assayed or wild type, Electrophoretic mobility shift assay data) PMID:40923761; clr4-IDR-Mut1 (amino_acid_mutation, Not assayed or wild type, Electrophoretic mobility shift assay data) PMID:40923761; 1 more

Identifier: FYPO:0005018
Synonyms: decreased dsDNA binding; reduced double-stranded DNA binding
Parent terms: is a decreased DNA binding
